# N-acetylglucosamine transport

Organism: Pseudomonas aeruginosa PAO1
Source: Gene Ontology annotations
Aspect: biological process
Evidence codes: IBA biological aspect of ancestor; IMP mutant phenotype

The directed movement of N-acetylglucosamine into, out of or within a cell, or between cells, by means of some agent such as a transporter or pore.

Genes annotated directly (4):
- fruI (PTS system fructose-specific transporter subunit FruI): involved in, IBA
- PA3761 (N-acetyl-D-glucosamine phosphotransferase system transporter): involved in, IMP PMID:18833300; IBA
- PA3760 (N-acetyl-D-glucosamine phosphotransferase system transporter): involved in, IMP PMID:18833300; IBA
- ptsP (phosphoenolpyruvate-protein phosphotransferase PtsP): involved in, IBA

Identifier: GO:0015764
Parent terms: is a carbohydrate derivative transport
